Disease: persistent fetal circulation syndrome
Species: Danio rerio
Database: Alliance of Genome Resources disease annotations
Description: A syndrome of persistent PULMONARY HYPERTENSION in the newborn infant (INFANT, NEWBORN) without demonstrable HEART DISEASES. This neonatal condition can be caused by severe pulmonary vasoconstriction (reactive type), hypertrophy of pulmonary arterial muscle (hypertrophic type), or abnormally developed pulmonary arterioles (hypoplastic type). The newborn patient exhibits CYANOSIS and ACIDOSIS due to the persistence of fetal circulatory pattern of right-to-left shunting of blood through a patent ductus arteriosus (DUCTUS ARTERIOSUS, PATENT) and at times a patent foramen ovale (FORAMEN OVALE, PATENT).
Identifier: DOID:13042
Synonyms: ACD MPV; ACDMPV; alveolar capillary dysplasia; alveolar capillary dysplasia with misalignment of pulmonary veins; Alveolar Capillary Dysplasia With Misalignment Of Pulmonary Veins And Other Congenital Anomalies; ALVEOLAR CAPILLARY DYSPLASIA WITH PULMONARY VENOUS MISALIGNMENT
Parent terms: is a syndrome; is a pulmonary hypertension; is a Infant, Newborn, Diseases
Evidence codes: IEA electronic annotation

Associated genes (5):
- itgam.2 (integrin, alpha M (complement component 3 receptor 3 subunit), tandem duplicate 2): implicated via orthology, IEA based on ITGAM (Hsa)
- cps1 (carbamoyl-phosphate synthase 1, mitochondrial): implicated via orthology, IEA based on CPS1 (Hsa)
- foxf1 (forkhead box F1): implicated via orthology, IEA based on FOXF1 (Hsa), Foxf1 (Mmu)
- ptena (phosphatase and tensin homolog A): implicated via orthology, IEA based on Pten (Mmu)
- ptenb (phosphatase and tensin homolog B): implicated via orthology, IEA based on Pten (Mmu)
